Organism: Arabidopsis thaliana
Source: AGRIS AtRegNet

Confirmed direct targets, PMID 25533953 (9):
CCoAOMT1, MYB46, GUT2, IRX1, HCT, IRX9, C4H, IRX6, ATCAD4

Transcription factor: ASIL1 (AT1G54060)
